# chemical compound accumulation: increased (2-isopropylmalic acid)

Organism: Saccharomyces cerevisiae S288C
Source: Saccharomyces Genome Database phenotype annotations

Genes whose perturbation gives this phenotype (1):
- URE2 (glutathione peroxidase): null, classical genetics, Increased accumulation at 15 h time point PMID:34152451

Parent terms: is a chemical compound accumulation: increased
